Organism: Canis lupus familiaris
Source: Gene Ontology annotations
Aspect: biological process
Evidence codes: IBA biological aspect of ancestor; IEA electronic annotation

Genes annotated directly (3):
- FASTKD2 (FAST kinase domains 2): involved in, IEA
- RPUSD4 (RNA pseudouridine synthase D4): involved in, IEA
- PTCD1 (pentatricopeptide repeat domain 1): involved in, IBA; IEA

Further genes annotated to more specific terms (7):
- CDK5RAP1 (CDK5 regulatory subunit associated protein 1)
- TRMT5 (tRNA methyltransferase 5)
- GTPBP3
- TRUB2 (TruB pseudouridine synthase family member 2)
- TRMT10C
- MTO1
- HSD17B10 (hydroxysteroid 17-beta dehydrogenase 10)

GO term: mitochondrial RNA modification
Any RNA modification that takes place in mitochondrion.
Identifier: GO:1900864
Parent terms: is a mitochondrial RNA metabolic process; is a RNA modification
Child terms with annotated genes: mitochondrial tRNA modification (8)
